Organism: Canis lupus familiaris
Source: Gene Ontology annotations
Aspect: biological process
Evidence codes: IEA electronic annotation

Genes annotated directly (3):
- CD74 (CD74 molecule): involved in, IEA
- SEMA7A (semaphorin 7A): involved in, IEA
- WNT5A (Wnt family member 5A): involved in, IEA

GO term: positive regulation of macrophage cytokine production
Any process that increases the rate, frequency or extent of macrophage cytokine production. Macrophage cytokine production is the appearance of a chemokine due to biosynthesis or secretion following a cellular stimulus, resulting in an increase in its intracellular or extracellular levels.
Identifier: GO:0060907
Parent terms: is a regulation of macrophage cytokine production; is a positive regulation of myeloid leukocyte cytokine production involved in immune response
Regulates: positively regulates macrophage cytokine production
